Organism: Mus musculus
Source: miEAA, GO Annotations indirect mature

microRNAs (3):
- mmu-miR-15a-5p
- mmu-miR-340-5p
- mmu-let-7b-5p

microRNA set: galactose transmembrane transporter activity (GO:0005354)
